dol-P-Man:Man(1)GlcN-acyl-PI alpha-1,6-mannosyltransferase activity
Drosophila melanogaster, Gene Ontology annotations

Catalysis of the transfer of an alpha-D-mannosyl residue from dolichol-P-mannose to Man(1)-GlcN-acyl-PI, forming an alpha-(1->6)-D-mannosyl-D-mannose linkage. This transfers the second mannose to the GPI precursor.

Identifier: GO:0120563
Synonyms: glycosylphosphatidylinositol-mannosyltransferase II activity; GPI-MT-II activity
Parent terms: is a alpha-1,6-mannosyltransferase activity; is a GPI mannosyltransferase activity
Aspect: molecular function
Evidence codes: IBA biological aspect of ancestor; ISS sequence or structural similarity

Genes annotated directly (1):
- PIG-V (Phosphatidylinositol glycan anchor biosynthesis class V): enables, ISS; IBA
